# GOBP_CELLULAR_RESPONSE_TO_ESTRADIOL_STIMULUS

Organism: Mus musculus
Source: MSigDB 2026.2.Mm, GO biological process

cellular response to estradiol stimulus

Members (35):
Cartpt, Ccdc62, Ccl2, Ccna2, Cflar, Crhbp, Ddx18, Egfr, Esr1, Esr2, Fam210b, Glrx, Gper1, H2az1, Hsf1, Il10, Itga2, Kat5, Kif18a, Lcor, Mmp2, Msx2, Myod1, Myog, Ncoa3,
Nrip1, Pou4f1, Pou4f2, Ppp1r9b, Ramp3, Ruvbl2, Sfrp1, Sstr1, Sstr2, Zfp703

Exact source: GO:0071392
